# coated vesicle

Organism: Gallus gallus
Source: Gene Ontology annotations
Aspect: cellular component
Evidence codes: IEA electronic annotation

Small membrane-bounded organelle formed by pinching off of a coated region of membrane. Some coats are made of clathrin, whereas others are made from other proteins.

Genes annotated directly (2):
- CLTCL1 (clathrin, heavy chain-like 1): located in, IEA
- HSPD1 (heat shock protein family D (Hsp60) member 1): located in, IEA

Further genes annotated to more specific terms (161):
ASTN2, GAS7, COPB2, AP4B1, SLC18A3, SEC22B, TMED11, SEC23IP, SNX18, CEMIP, STON1, SEC31A, VTI1B, PHETA1, SH3BP4, LOC101748987, PEF1, HIP1R, PCSK9, YIPF5, PIK3C2A, NECAP1, AP1B1, CLBA1, AP2B1,
TMED10, TMED2, AP2M1, ATP6AP2, COPG1, VAMP3, VPS33B, AP1M1, GAK, KLHL12, LMAN2L, SEC23A, TMED7, VPS33A, A0A8V1ABB1, TNK2, GGA2, TMEM199, A0A8V0ZNI0, ATP6V0C, RAB26, ATP7A, ARCN1, SEC23B, RBP4,
LMBRD1, GOPC, VPS11, EPS15, ATP6V0A1, OCRL, PACSIN1, SEC16A, SEC24D, YIF1B, TBC1D5, SCAP, ECPAS, SURF4, SEC24A, MYO1E, RAB8B, ATP6V0B, COPZ1, TMED3, NECAP2, COPG2, APOLD1, SORT1, PI4K2A,
CLRN1, COPE, VWF, DENND1A, AP2S1, AFTPH, HEATR5B, SEC24C, REEP6, CLTC, EPN2, ERGIC1, HAX1, MYO6, STX17, VTI1A, CLTB, TMED6, CLINT1, ATP6V1D, CLTA, ADCY8, COPB1, VMA21, SNAP91,
INPP5F, RNF216, SEC16B, PICALM, YIPF6, CLVS2, SAR1A, AP3B1, LOC107050649, RASSF9, GPR107, DVL1, PHETA2, ERGIC2, FURIN, DNAJC6, DAB2, TGOLN2, SLC30A5, ECE1, AP1G1, PICALML, KDELR3, AP1S3, DDHD2,
DENND1B, ATP6V1B2, SEC31B, A0A8V0YRI6, KDELR2, AP2A2, ABCB1LA, ATP6V1H, DBNL, SLC30A3, GOSR2, PDCD6, UNC13D, VPS41, RAB8A, AP3B2, AP1S2, TYRP1, IGF2R, SYNRG, COPA, TTR, CLVS1, LMAN2, SCYL2,
SEC24B, RAB35, ERGIC3, SREBF1, SREBF2, HIP1, VANGL2, SMN, USO1, STEAP2, STON2

Identifier: GO:0030135
Parent terms: is a cytoplasmic vesicle
Child terms with annotated genes: COPII-coated ER to Golgi transport vesicle (45); clathrin-coated vesicle (104); COPI-coated vesicle (15); coated vesicle membrane (81)
